PLXND1 (Homo sapiens): relations recorded in MSigDB transcription factor motif sets

PLXND1 has its expression controlled by DDIT3; ESRRA; LEF1.